Set: PMC5354678-oncotarget-08-10531-s008.xlsx-Chea Down PIK3Ca Altered T test-Unnamed 18
Species: Homo sapiens
Database: Enrichr library Rummagene signatures
Study: PMC5354678
Set type: gene sets mined from supplementary tables of open-access papers
Resource: https://rummagene.com/

Labelled down (15):
MAP4, ZDHHC3, SLC37A4, MAP3K11, TMEM39B, SESTD1, LASP1, PPIA, RHOA, TLNRD1, TEAD1, MACF1, PLCXD1, EXOSC10, SKP2
